Organism: Homo sapiens
Source: Harmonizome dataset DisGeNET Gene-Disease Associations
Set type: disease
Association: gene-disease associations curated from genetic association studies
Measurement: genetic association by data aggregation from genome-wide association and other genetic association studies

Genes (48):
- ABCC11 (ATP binding cassette subfamily C member 11)
- ABCC8 (ATP binding cassette subfamily C member 8)
- CASP1 (caspase 1)
- CD300LF (CD300 molecule like family member f)
- CDKN1A (cyclin dependent kinase inhibitor 1A)
- CFTR (CF transmembrane conductance regulator)
- COCH (cochlin)
- CRISPLD2 (cysteine rich secretory protein LCCL domain containing 2)
- CSF2 (colony stimulating factor 2)
- CSF3 (colony stimulating factor 3)
- CTSS (cathepsin S)
- CXCL1 (C-X-C motif chemokine ligand 1)
- CXCL8 (C-X-C motif chemokine ligand 8)
- DCTN4 (dynactin subunit 4)
- FABP5 (fatty acid binding protein 5)
- HLA-G (major histocompatibility complex, class I, G)
- IL17A (interleukin 17A)
- IL17C (interleukin 17C)
- IL1A (interleukin 1 alpha)
- IL1B (interleukin 1 beta)
- IRAK3 (interleukin 1 receptor associated kinase 3)
- LAMC2 (laminin subunit gamma 2)
- LLGL1 (LLGL scribble cell polarity complex component 1)
- LYZ (lysozyme)
- MBL2 (mannose binding lectin 2)
- MMP12 (matrix metallopeptidase 12)
- MMP13 (matrix metallopeptidase 13)
- MYD88 (MYD88 innate immune signal transduction adaptor)
- NLRC4 (NLR family CARD domain containing 4)
- NLRP3 (NLR family pyrin domain containing 3)
- PER1 (period circadian regulator 1)
- PON2 (paraoxonase 2)
- PPARG (peroxisome proliferator activated receptor gamma)
- RCAN1 (regulator of calcineurin 1)
- S100A8 (S100 calcium binding protein A8)
- SCT (secretin)
- SLC9A3 (solute carrier family 9 member A3)
- SMPD1 (sphingomyelin phosphodiesterase 1)
- SYK (spleen associated tyrosine kinase)
- TACR1 (tachykinin receptor 1)
- TIPE2 (TNF alpha induced protein 8 like 2)
- TLR4 (toll like receptor 4)
- TLR5 (toll like receptor 5)
- TMC6 (transmembrane channel like 6)
- TNF (tumor necrosis factor)
- TNFSF13B (TNF superfamily member 13b)
- TREM1 (triggering receptor expressed on myeloid cells 1)
- TSLP (thymic stromal lymphopoietin)

Gene set: Pseudomonas Aeruginosa Infection
Link: https://www.disgenet.org/browser/0/1/0/C0854135
